# histidinemia

Organism: Homo sapiens
Source: Alliance of Genome Resources disease annotations
Evidence codes: IAGP association of genotype and phenotype

A histidine metabolism disease characterized by a deficiency of the enzyme histidase.

Associated genes (1):
- HAL (histidine ammonia-lyase): implicated, IAGP

Identifier: DOID:0060168
Synonyms: deficiency in histidase; HAL deficiency; HIS DEFICIENCY; Histidase deficiency; histidine ammonia-lyase deficiency; histidinuria
Parent terms: is a histidine metabolism disease
